M14.24 Inflammation
Homo sapiens, BloodGen3 blood transcription modules

Module aggregate: A33
Method: co-expression across 16 blood transcriptome conditions

Genes (23):
ABCA7, PSTPIP1, PGAP6, ZNF319, HSPBAP1, TPST2, CSNK1D, LOC644330, CTNNA1, NLRP3, LPCAT3, SHOC2, ACVR1B, SNX11, MBOAT1, RBPJ, CIDEB, GSK3B, GRB2, HMGCR, RAB2A, CBL, CCNY
